Gene-disease associations from all sources, text mining included, DisGeNET
Organism: Homo sapiens
Each line gives the genes, then the name.

CSF2, LAMC2 -> Postoperative hypopituitarism
SLC5A5 -> Postoperative hypothyroidism
CSF2, LAMC2 -> Postoperative meningitis
MBL2, P2RY12 -> Postoperative myocardial infarction
EGR1, MUC1, EDIL3 -> Postoperative peritoneal adhesions
ALB, F3 -> Postoperative septic shock
APLNR, CTSD, PRL, STAT3, MMRN1 -> Postpartum cardiomyopathy
VCAM1 -> Postpartum gestational diabetes mellitus
F5 -> Postpartum thrombosis
IRF6, MEFV, INPP5K -> Postpericardiotomy Syndrome
F5, F2, F10, PECAM1 -> Postphlebitic Syndrome
AFP -> Postsurgical Stage I Hepatoblastoma
FLT4, VEGFC -> Postsurgical lymphedema
ITGB3 -> Posttransfusion purpura
GPT, VIPR1, EXT1, IFNA2, REXO1L1P -> Posttransfusion viral hepatitis
ELK3, EBPL -> Posttraumatic aphasia
CSF2, LAMC2 -> Postural headache
NTRK1, SIM1, STRN4, FKRP -> Postural hypotension with compensatory tachycardia
PINK1, C20orf181 -> Posturing
AKR1B1, ATP12A, RHCG -> Potassium Deficiency Disorder
XYLT2 -> Potassium retention
MECP2 -> Ppm-X Syndrome
DST, INHA -> Pre-Extensively Drug-Resistant Tuberculosis
PREP -> Pre-Ictal Amnesia
PREP -> Pre-Ictal Memory Loss
STS, PRDX3 -> Pre-descemet's corneal dystrophy
AGT, REN -> Pre-eclampsia added to pre-existing hypertension
IGF1R, C1QTNF1 -> Pre-existing diabetes mellitus, non-insulin-dependent
EYA1, IGF2, SLC26A4, PTGDS -> Preauricular Fistulae, Congenital
FGFR2 -> Preauricular skin furrow
HOXA13 -> Preaxial deficiency, postaxial polydactyly and hypospadias
MAPK8 -> Precapillary pulmonary hypertension
SCN8A -> Precocious female puberty
CYP11B1, LHCGR, KMT2B, GTF2A1L, STON1-GTF2A1L -> Precocious puberty in males
STK11 -> Precocious puberty with Sertoli cell tumor
CRH -> Precordial Catch Syndrome
SMUG1, BCL2, MYC -> Precursor B-cell lymphoblastic lymphoma
KMT2A -> Precursor B-lymphoblastic lymphoma stage II
TCL1A, TCL1B -> Precursor Lymphoid Neoplasm
GLI3 -> Preductal coarctation of aorta
